PMC10290283-biol-2022-0622-sm3.pdf-117-PDPK1 PDPK1
Homo sapiens, Enrichr library Rummagene kinases

Study: PMC10290283
Set type: gene sets mined from supplementary tables of open-access papers
Resource: https://rummagene.com/

Genes (41):
PSMB8, SHKBP1, MDK, PDE7B, TRMO, DTX2, KIF2C, PIK3R1, ZNF697, BMP8B, CNR1, ZFR, LMTK2, TTC32, MYLK, RHOBTB3, SLC25A28, CENPA, PATE1, GFPT1, NIBAN1, PCYOX1, GLB1L, NOL7, GPR68,
AGA, SNTG1, NOS3, HCRTR1, TMEM268, ADGRV1, ALG5, ANO7, SLC10A7, GID8, SPINT1, CCDC78, DOK3, PUM2, BMP8A, PYCARD
